GO0005057 receptor signaling protein activity
Mus musculus, miEAA, miRWalk GO mature

microRNAs (7):
mmu-miR-30e-5p mmu-miR-124-3p mmu-miR-149-5p mmu-miR-7b-5p mmu-miR-205-5p mmu-let-7b-5p mmu-miR-15a-5p
